# daf-16 (Forkhead box protein O) (part 2 of 2)

Organism: Caenorhabditis elegans
Source: TFLink, small- and large-scale evidence

Targets, continued:
ifc-1, cest-25, apl-1, rpl-7, bas-1, rab-3, imp-3, fbxa-18, mai-1, cpr-6, dmd-6, arl-3, spk-1, athp-1, drr-2, ect-2, hira-1, ugt-12, dhs-12, gln-1, rpl-13, cest-7, ctf-4, dyf-2, ostb-1,
srh-76, kel-1, knl-3, col-147, sulp-8, twk-13, rpl-3, sqrd-1, ain-1, mce-1, wdr-46, alfa-1, xpa-1, ubql-1, sbp-1, cyp-14A5, wrm-1, cpr-1, spt-16, ilys-5, gst-8, scc-3, hrg-7, srab-4, arrd-18,
nhr-61, nuo-1, nep-22, nhr-109, rnh-2, coq-5, nhr-105, sacm-1L, atat-2, fbxa-65, nhr-80, rom-1, sdc-1, ttr-5, ugt-6, edc-4, stn-2, tag-65, ostd-1, cyp-29A2, rpl-29, nhr-173, cgh-1, hars-1, skr-5,
trak-1, ego-2, hmit-1.3, best-14, mak-2, kri-1, fshr-1, pxmp-4, ani-1, eas-1, ttm-1, sas-6, tbc-11, let-711, nhr-184, ztf-18, scl-2, fbxc-7, alh-3, ugt-52, vang-1, sel-2, dpf-3, amx-1, cest-27,
cdc-50.B, ets-10, pdhb-1, sur-7, egl-30, ttr-45, ltd-1, ints-2, ugt-29, spp-1, ned-8, sdha-1, cyp-33C6, polh-1, lnp-1, nhr-65, pho-9, fbxa-59, guk-1, nono-1, hint-3, gsr-1, prk-2, nhr-178, asp-6,
mrpl-16, phf-10, ubxn-3, wrt-10, zipt-1, asah-2, erh-1, dod-21, cchl-1, ift-81, nhr-193, nspe-4, rsp-8, ver-4, clp-7, poml-3, mboa-2, hlh-1, trhr-1, lbp-9, let-19, nhr-177, srh-68, ima-3, sago-1,
gpcp-2, cept-2, gbb-2, col-149, pbs-2, aakg-2, zzz-1, prp-19, set-16, madf-10, bud-31, tbc-13, dagl-2, atp-5, pigc-1, sec-12, hcp-4, cnp-3, tbg-1, slc-17.4, ncx-6, etr-1, mett-10, ist-1, crh-2,
cls-3, his-3, srv-1, cyn-7, dars-1, fbxa-29, ugt-62, usp-14, snu-66, lsm-5, attf-3, pde-12, gst-7, vps-28, irx-1, npp-2, gtsf-1, ada-2, pkc-2, pqn-70, ymel-1, glb-1, rps-28, trpp-12, pyp-1,
ceh-88, vab-10, tram-1, bgal-1, tcer-1, rsd-3, pro-3, slc-9B.2, unc-108, ttr-8, phip-1, pcp-4, tsp-17, unc-32, fbxa-222, rpl-36, him-10, flh-2, acl-2, npp-1, ugt-58, emb-1, rpl-23, oac-20, nhr-206,
ttr-30, rab-11.1, cdc-37, mog-1, gem-1, asp-4, rbm-25, mxl-2, aps-3, hmg-11, gpa-12, mrpl-28, rpn-6.1, acdh-2, sly-1, grl-2, mps-2, tag-30, sdz-1, mrpl-34, sptf-3, mcrs-1, pbs-7, hil-1, srgp-1,
cpd-2, nhr-8, spr-4, egli-1, plc-2, pacs-1, mex-1, wdfy-2, pqn-52, fat-6, gbh-2, srv-7, metr-1, rtfo-1, cest-34, prom-1, hpo-9, smn-1, sri-39, prdx-2, eef-1B.1, coq-2, set-4, chw-1, nhr-78,
cdk-5, zmp-6, cul-3, str-101, daf-1, disl-2, did-2, pnk-1, tnt-3, hmg-1.2, strl-1, mrps-21, hrg-1, taf-12, pals-2, rbm-22, nhr-247, smp-2, pmk-2, twk-17, erfa-1, aagr-3, ced-11, clec-6, dhs-6,
lipl-1, pqn-62, arx-5, elks-1, ptrn-1, inx-12, pry-1, ceh-79, sqv-8, brd-1, gld-2, gad-1, cyp-13A7, air-1, unc-49, syx-2, cyp-43A1, ltah-1.2, che-10, rps-24, slcr-46.1, ugt-51, snr-1, dao-5, fkb-4,
srbc-79, nadk-2, unc-94, dcr-1, lin-13, cor-1, sqv-6, acs-17, snt-1, spe-6, asb-2, noca-1, exos-4.1, emre-1, dpff-1, ears-2, nkat-3, dsh-2, rsa-2, unc-119, dhs-2, hpr-9, nlf-1, nhr-117, hex-3,
lipl-5, phf-31, micu-1, gpap-1, ncs-3, ech-8, lron-7, acin-1, mpz-3, psf-2, mys-1, lmd-3, arx-3, nuo-6, tost-1, syp-2, inx-16, sqst-4, pals-24, iscu-1, oatr-1, crb-3, cul-4, sma-3, gyf-1,
klp-7, div-1, mboa-7, timp-1, sto-1, col-62, cyp-25A1, tag-18, mtm-1, tig-2, clec-72, ran-5, ant-1.2, sar-1, unc-103, ppm-1.H, galt-1, chp-1, cct-6, rad-54.L2, cest-1.2, mca-3, fbxa-182, cpi-1, spp-6,
exos-2, cox-4, bgal-2, osm-5, arx-6, txt-13, iff-1, clec-57, mig-2, ape-1, twk-10, lin-7, ins-7, mrpl-15, srpa-68, sec-16A.1, zoo-1, ify-1, cbp-1, haf-6, idhg-2, ril-1, ssup-72, apc-2, rop-1,
abt-2, nhr-97, gtl-1, kcnl-4, tbb-1, sgcb-1, san-1, rbc-1, daf-14, dyn-1, gon-4, ttc-36, pek-1, ddo-2, ldb-1, ugt-31, mog-4, affl-2, oac-53, moa-2, acs-13, slc-36.4, myrf-1, mpz-1, anc-1,
acs-2, egg-4, nhr-156, rpb-8, lsy-13, scpl-4, hcp-3, lst-6, emb-4, gst-33, comt-5, fasn-1, rpn-13, tre-1, hrpa-1, abhd-5.2, plin-1, asp-5, col-2, arrd-14, ina-1, natc-1, natb-1, acs-10, phb-2,
dcap-2, slc-36.2, nos-3, spp-3, cpg-8, cdkr-3, syp-3, asd-2, cls-2, nduf-9, apg-1, tag-267, lig-1, mcu-1, rbm-39, ftn-1, cysl-1, fbxa-32, mig-10, obr-4, aqp-11, ucr-2.2, fbxb-72, folt-1, sbt-1,
nrde-2, cyp-14A2, ten-1, ugt-48, lbp-5, nas-10, snai-1, mif-3, pcm-1, rpl-14, lec-9, fbf-2, ife-4, npp-20, par-5, inft-2, his-71, mcp-1, copz-1, asic-2, cyc-1, fan-1, cct-3, oac-24, spsb-1,
hot-3, grl-10, hda-4, gid-8, swsn-9, aman-2, gei-17, nob-1, chil-24, odd-1, nhr-66, pqn-51, clec-251, rpl-19, gldc-1, sek-3, acbp-3, dhs-14, pat-6, par-1, eef-1A.1, chpf-1, pnc-1, fbxb-88, atp-4,
prmn-1, got-2.2, tba-2, pals-22, srw-86, taf-11.3, arid-1, spp-13, pash-1, clec-61, fat-3, cest-8, ceh-39, clec-205, let-805, gly-8, tbc-20, ztf-9, nhr-34, catp-1, acs-21, idh-2, nasp-1, ace-4, gap-3,
nop-1, efhd-1, pxf-1, vab-8, hpo-15, suf-1, tiar-2, fbxa-190, rsp-7, suca-1, dnpp-1, rpl-35A, rod-1, nra-4, mgat2, marc-2, duox-2, metl-2, nhr-119, phb-1, gly-12, nhr-53, gcst-1, pbs-1, pmp-1,
fubl-1, dyf-11, cal-1, rhr-2, sax-7, cyp-33C7, ces-2, ard-1, snx-17, rbg-1, ipla-6, tig-3, ddb-1, his-40, math-37, nifk-1, simr-1, knl-2, akir-1, fbxl-1, C51G7.5, rbc-2, bath-39, atm-1, cyn-8,
arr-1, vwa-8, snx-13, smcl-1, hsp-60, rpn-7, rnp-5, atgp-1, frm-2, mans-3, isp-1, tsp-8, xrep-4, rsa-1, spp-8, erp-44.2, cex-2, aly-3, exos-8, pha-4, brc-2, cyp-13A12, cpg-4, znf-598, alh-1,
adsl-1, crh-1, elo-4, elt-3, dog-1, pup-2, tag-96, git-1, ccg-1, sumv-1, acs-11, ceh-19, sup-17, srh-166, zyg-1, timm-23, rnt-1, itx-1, C51G7.1, atg-3, sod-3, sucl-1, gpi-1, swsn-4, rab-1,
pqn-41, mig-15, chch-3, rae-1, maco-1, pgap-3, nhr-57, fbxa-39, noah-2, nhr-1, xtr-1, sdz-8, sptl-3, cyp-33C5, cyb-1, arf-6, gst-28, adm-2, rbbp-5, efl-1, fzy-1, lin-9, grl-11, tag-294, eef-1B.2,
hpo-11, aakb-2, spd-2, sym-4, sek-4, rps-26, cyp-33E2, aex-5, apy-1, act-3, ced-7, rer-1, ehs-1, clec-172, toca-1, mog-5, ippk-1, fbxa-13, shk-1, col-167, SRP54, dre-1, gsto-3, nck-1, npr-30,
lntl-1, pab-2, unc-97, ttr-26, pfas-1, smc-3, hrg-3, fzr-1, cyp-33C3, cyp-34A8, nhr-143, cox-6A, faah-3, zipt-11, aqp-7, ppk-1, atg-13, vha-17, bcl-7, thoc-1, bra-2, ocr-3, unc-22, unc-104, acl-1,
mans-1, lgg-2, unc-78, gcy-33, rpl-35, csr-1, ugt-13, eif-3.B, mek-5, cul-2, pgam-5, smu-2, fbxa-135, tag-120, tdo-2, acr-12, mfap-1, cest-9.2, myrf-2, arl-8, kdin-1, fbxc-33, test-1, eif-3.D, cblc-1,
ifg-1, lsl-1, rbg-2, dve-1, spn-4, best-5, ztf-23, aka-1, pde-4, tns-1, npp-14, gbh-1, aspm-1, slc-25A21, bet-2, max-2, atg-9, cdk-11.2, wapl-1, glit-1, nhr-3, cebp-1, nrd-1, wdr-5.2, ppat-1,
ads-1, nhr-101, fbxa-9, mars-1, cfim-1, clec-53, lon-1, hasp-1, mat-1, nhr-207, ndk-1, str-52, shc-1, msa-1, ugt-28, rars-1, uig-1, uggt-2, srw-145, dhs-30, lig-4, cdk-11.1, unc-77, sir-2.2, gst-1,
mogs-1, eea-1, mnk-1, mcm-3, vps-33.1, sec-22, mrps-35, lir-2, clec-204, hacd-1, clec-186, cpf-2, mcm-6, irk-3, ptr-5, tsn-1, rpn-12, srr-4, ctsa-3.1, spp-2, col-91, ttyh-1, tofu-1, gst-2, nxf-1,
spc-1, dyf-19, dnj-13, uggt-1, glb-11, ncl-1, epg-6, bre-1, lpd-2, rpl-37.2, sftb-1, gly-10, bcc-1, ubq-2, tbck-1, cls-1, pnp-1, ccch-1, phf-14, fbxa-38, tli-1, ttr-18, rde-8, vps-36, rnp-6,
ugt-23, slrp-1, mcd-1, nas-39, ceh-99, vha-9, ama-1, skr-21, wip-1, lin-14, nrde-4, txdc-12.2, math-21, crt-1, hsp-17, unc-11, nhr-134, hlh-11, rpl-26, unc-132, afmd-2, fib-1, ttr-15, acy-1, sam-4,
spp-14, elt-4, pyk-2, fbxa-31, usp-33, rde-10, sams-5, dhs-8, pin-2, uba-1, dhs-1, pcaf-1, nhr-50, mrps-18B, str-12, rict-1, glb-8, cdt-2, met-1, nhr-88, bath-36, capg-1, wago-4, rpn-3, unc-83,
acox-1.3, pgp-2, slc-17.3, him-8, osm-11, rpb-5, dnj-23, nhr-12, wwp-1, let-413, btf-1, aagr-1, kin-4, ugt-2, cyp-13A6, dcaf-1, bca-1, gex-2, sre-23, nhx-2, mca-2, kbp-5, paf-2, lys-4, vha-8,
rbx-2, fbxa-48, aps-2, vps-37, dpy-22, rps-15, dlat-2, figl-1, clu-1, trpa-1, rbg-3, gst-27, rps-6, crim-1, mep-1, glod-4, pir-1, sma-9, aqp-9, frm-1, gem-4, capg-2, tps-2, acl-5, clec-241,
nsun-1, hum-4, clec-265, pals-17, ile-1, ufc-1, otpl-3, nhr-98, rab-39, epg-5, cpg-1, rpl-4, pqn-18, oac-50, unc-59, spe-21, gsnl-1, exos-7, wrk-1, clp-2, nspc-17, tbc-3, rpl-37A, trpp-9, cpn-3,
nhr-256, gpx-6, acdh-9, lron-15, sfxn-1.2, bath-25, mcm-10, tag-243, nduf-6, emc-1, srr-8, cyp-32B1, abts-1, slt-1, aqp-10, mthf-1, cytb-5.1, dcp-66, kgb-1, upb-1, mpz-5, nhr-228, bca-2, ego-1, gpx-1,
nlg-1, nhr-130, ragc-1, drd-1, lsd-1, suco-1, eat-16, spe-48, gsy-1, Y74C10AM.1, ceh-93, slc-46A, try-3, ifc-2, chs-1, exoc-8, cul-6, ubr-5, zip-10, act-4, snf-10, coa-3, fmo-2, nhr-120, ndc-80,
syd-9, nuo-2, pamn-1, abhd-3.2, acox-1.4, piit-1, haf-2, atg9, gbb-1, npp-23, dcs-1, gpdh-3, wah-1, clec-86, scav-4, syf-1, aip-1, mlc-3, rpl-6, tsfm-1, hrpf-1, slc-17.6, ttr-16, rga-2, blmp-1,
rsf-1, pals-34, rpoa-1, pgp-9, rnp-2, sur-5, hsp-43, taap-1, set-30, sri-5, ldh-1, dnj-12, tfg-1, pfn-2, gas-1, pgp-11, str-249, pas-6, pxd-1, ugt-64, rpl-22, pch-2, best-18, pes-5, lin-10,
clec-49, casy-1, nfx-1, pas-2, his-1, hpo-10, asah-1, dhs-25, pals-6, coq-3, nhr-108, nsy-1, bath-40, dbn-1, acox-1.6, bed-1, smc-4, npp-9, mtm-9, sel-9, panl-3, spg-7, cel-1, fln-1, ugt-1,
nhr-31, lev-11, acdh-11, zig-9, sqst-1, swm-1, asns-2, rfth-1, eor-2, sid-3, hif-1, nhr-137, chn-1, sfxn-5, wdr-5.1, wee-1.3, stam-1, nhr-76, daf-15, gst-24, vars-1, nhr-19, fbxa-145, egl-3, tag-131,
gmeb-1, nmy-2, kin-10, pgp-1, isy-1, ddp-1, sym-3, rfp-1, romo-1, spat-2, vha-10, atic-1, srbc-5, cyld-1, mlc-2, ensa-1, epg-7, sri-38, ttr-17, kin-2, ctsa-4.2, osgl-1, psf-1, srr-2, cyn-12,
ugt-22, let-2, hcp-1, lbp-7, num-1, cyp-34A10, moag-4, kin-32, nas-19, tra-4, mrpl-13, lron-13, plpp-1.3, glr-3, rbpl-1, mig-17, thoc-3, spp-10, gcy-28, supr-1, hsp-12.6, sec-3, znf-207, alh-12, mics-1,
rpb-10, nex-2, hip-1, unc-27, lon-2, tag-281, orc-4, nhr-176, apr-1, dlst-1, pph-1, CelDi5, usp-5, slcr-46.3, nceh-1, snpc-4, memb-2, agt-2, icd-2, mev-1, mrg-1, sas-4, slc-25A18.1, agmo-1, usp-48,
vps-25, usp-39, baz-2, anmt-1, sdc-2, lsy-2, ifd-1, rps-29, hil-3, hphd-1, mxl-3, epc-1, gst-9, eif-1, zip-1, icp-1, nsf-1, rrsr-1, lron-10, lys-2, lact-8, klp-20, cyn-4, arrd-4, clec-43,
rrp-1, ech-9, sma-6, cars-1, tomm-20, alh-9, nhr-104, cye-1, srh-269, col-63, ubl-5, rps-10, aqp-4, let-756, scav-3, smg-1, kin-1, mbd-2, ttr-47, math-41, pde-3, him-1, rga-1, dao-3, enpl-1,
sdn-1, lin-28, unc-36, rpt-2, sid-5, pfkb-1.1, sec-8, fum-1, pqn-42, cup-16, lin-42, fbxa-158, inx, prmt-1, pinn-1, nhr-208, mpk-1, tag-275, immp-1, unc-76, gob-1, rpl-10a, spg-20, slc-17.9, let-522,
clec-87, ant-1.1, ints-4, algn-6, twf-2, clec-126, pqm-1, eor-1, mig-5, cdl-1, bpl-1, rpb-12, pph-5, mog-3, fbxa-2, clec-187, tag-325, lec-3, ntl-4, fars-1, unc-87, lin-59, dhod-1, sqd-1, pac-1,
nipi-3, vpat-1, pqn-48, manf-1, cgp-1, acbp-6, chmp-7, csnk-1, pgp-3, uvs-1, tag-10, npp-22, pola-1, lem-3, cbs-1, cest-24, srlf-36, ost-1, dsc-4, unc-43, nhr-92, hsr-9, vav-1, csc-1, klf-3,
rpl-15, ucr-2.1, hel-1, let-607, zyg-11, ctg-1, rskn-2, cyk-4, pdhk-2, pals-27, krr-1, ceh-43, daf-16, rfl-1, try-10, cec-5, ric-3, ins-39, clp-1, lsy-12, lips-3, gfi-1, chk-1, aagr-2, sup-36,
cest-13, hir-1, mob-1, chst-1, hrg-5, dxbp-1, lact-9, taf-11.1, zipt-2.3, jkk-1, ech-3, aex-4, ckk-1, tin-9.2, asp-9, gstk-1, ntl-11, egl-4, ntl-3, oac-46, lron-3, scpl-3, cku-80, hpr-17, twk-1,
bus-19, ttr-44, fbxa-24, abtm-1, hum-1, ipla-7, ech-1.1, lbp-4, srw-82, hat-1, col-38, ethe-1, oga-1, ugt-9, vig-1, rps-20, asp-2, ifbp-1, gst-4, dpy-30, cul-5, tyr-3, ufbp-1, pqn-71, dos-3,
mrpl-1, eif-3.E, rab-5, nhr-79, ceh-74, sec-61.G, flcn-1, asp-12, peb-1, pab-1, rps-18, cki-2, gck-1, gba-4, col-8, cpt-4, mab-21, kqt-2, jmjc-1, orc-5, cup-15, memo-1, lin-52, ocrl-1, mrt-2,
gst-22, ran-3, dnj-7, fem-1, bath-42, ari-1.1, inf-1, tars-1, nlp-4, rbm-3.2, sdpn-1, pha-2, dhhc-4, rde-3, fbxa-73, syx-5, wrt-7, gfm-1, cfim-2, let-268, haf-1, cpz-1, cav-2, shpk-1, rbm-7,
unc-54, zip-4, gfi-3, mrp-3, cyp-37B1, dhs-23, catp-2, fdgt-1, mrck-1, vha-6, hxk-3, kin-14, sup-37, col-166, elb-1, tub-2, pfn-3, mut-15, sid-2, zip-9, nlp-27, sftd-3, pas-4, ife-2, sma-1,
arf-5, npp-13, fbxa-69, math-14, cyn-5, clec-50, lid-1, fbxa-76, elo-6, col-151, dyc-1, dhs-28, spdl-1, ogt-1, rpa-2, trap-3, bir-2, FKBP-2, gcs-1, jud-4, prx-19, mbk-1, mrpl-37, rpy-1, tads-1,
tag-321, mtrr-1, fbxa-11, rbm-3.1, rad-54.L, hrpl-1, lea-1, pdp-1, nhr-131, pigm-1, tsp-10, atf-6, epn-1, emc-6, aly-2, osta-3, ins-29, ttc-17, ccch-3, trap-1, cdf-1, rpl-21, vps-35, cts-1, zen-4,
cki-1, dpy-11, fbxa-60, emr-1, hipr-1, sec-61.B, csa-1, sel-5, rplp-0, ttr-40, mrps-18A, drr-1, tsp-6, egl-13, fath-1, acs-1, sdhb-1, copa-1, tag-51, cyp-25A3, catp-8, pho-11, col-160, ugt-17, abcf-3,
fbxa-50, unc-37, cct-4, gfi-2, dlhd-1, gpa-7, cyk-1, ret-1, row-1, inx-11, syf-2, gst-32, dnj-16, atg-18, wve-1, his-41, smd-1, rpac-19, tba-7, nspf-1, col-103, stc-1, acdh-13, cpt-1, lev-9,
set-8, slc-25A29, cep-1, pkd-2, skr-4, taf-3, ess-2, smf-3, vps-4, lim-9, sec-24.1, endu-1, cbl-1, srd-32, lido-16, cec-10, pph-4.1, spr-1, cpsf-1, snx-1, famk-1, tin-44, nape-1, fcho-1, hlh-2,
clec-41, cyp-33C8, apm-1, sma-2, nhr-46, alg-2, efhc-1, acds-10, mrpl-9, mlk-1, gcsh-2, csn-1, haf-9, aak-2, dao-4, imp-2, frm-10, ugt-8, attf-4, pghm-1, mai-2, lipl-2, fust-1, islo-1, trp-1,
asd-1, elt-7, nhr-48, mel-28, cash-1, suox-1, exc-15, ntl-2.2, cup-2, riok-3, acl-11, prcc-1, hach-1, szy-20, hmg-6, sod-1, hpo-8, mrpl-20, ugt-32, cpl-1, rpb-7, eef-2, mpk-2, rsd-2, rad-23,
cbp-3, trpp-11, prx-12, maa-1, kup-1, abcf-1, cyp-35B1, mcm-7, acd-1, hprt-1, pcrg-1, slo-2, amt-4, nhr-13, smg-8, nol-10, pigb-1, nuc-1, rhy-1, twk-26, pcs-1, ldp-1, ugt-49, hyls-1, cee-1,
col-39, mrpl-23, cyn-15, daf-18, klc-1, rpsa-1, gstk-2, pssy-1, set-10, nhr-212, ipla-1, eif-3.I, ttr-6, cmd-1, uri-1, nstp-6, hsp-6, tsp-2, rps-21, csb-1, clhm-1, pqn-21, sqst-2, bra-1, ptr-24,
mel-46, mboa-6, cdc-6, csn-5, lido-7, lact-3, dct-6, ubxn-2, hmp-1, ifa-1, ifo-1, scc-1, ceh-22, acl-7, kgb-2, pri-1, lis-1, mtcu-2, fbxa-131, pho-14, npr-23, enol-1, pbs-3, adm-4, mocs-1,
evl-18, asp-3, timm-17B.1, sqv-3, tag-124, fbxc-52, dpm-3, tim-1, klf-1, dct-1, nac-3, arrd-7, srh-70, kel-8, lin-40, efk-1, pal-1, erd-2.2, ikke-1, letm-1, reps-1, marc-6, fbp-1, skr-16, pus-1,
gbas-1, col-101, cdr-2, snx-6, mpst-1, fbxa-98, acbp-1, nhl-3, attf-2, nmad-1, srr-10, dhhc-14, sek-5, ttm-5, lact-7, thoc-5, sel-10, serp-1.1, lec-7, nfki-1, abhd-11.2, col-74, npp-6, lgx-1, lsm-4,
sft-4, sta-1, ccr-4, twk-24, him-19, gst-19, exos-3, hsd-2, bre-4, nhr-263, rps-23, uaf-2, nhr-11, spe-9, cyp-33C4, pcp-1, hda-6, rilp-1, mei-2, kin-3, ubxn-4, hizr-1, swsn-6, dnj-10, srr-3,
hsp-3, rps-14, cri-2, vha-12, viro-2, lin-66, oac-49, urm-1, mib-1, aqp-2, nhr-90, ugt-54, tag-335, marb-1, dhs-11, nxt-1, endu-2, mlc-5, ncs-5, ilkp-1, com-1, hrde-4, ptr-11, dpl-1, sav-1,
sri-19, egrh-2, pfd-3, nlp-28, cdf-2, ufd-1, tmbi-4, mage-1, mma-1, mth-2, unc-18, cest-17, yif-1, lipl-4, lin-23, hrpa-2, dpy-26, cct-7, pmt-2, lin-15B, dnc-2, ceh-76, frl-1, snb-1, tmem-131,
sax-2, mdf-1, tyra-3, btb-16, lec-10, stdh-1, madf-11, tftc-1, lmd-2, nhr-246, srz-97, mrps-24, gpa-2, hyl-2, act-2, ugt-41, dgn-1, dot-1.1, zmp-1, lin-45, mrps-16, otub-2, cpn-4, aco-1, mlc-1,
din-1, fipr-23, nhr-94, srh-16, rab-6.2, hgrs-1, pdi-1, dhc-3, mrpl-35, swsn-1, hrg-4, trxr-1, nhr-168, fbxc-23, hgap-1, sto-4, cutl-24, zak-1, mef-2, nap-1, sod-4, srh-99, fbxa-219, prx-13, kbp-3,
ctr-9, wdr-5.3, mob-3, adpr-1, lron-12, lpd-6, dhs-26, gst-3, ckb-4, sec-16A.2, adk-1, unc-44, ins-12, mtl-1, smg-5, vpr-1, fce-2, unc-16, ppw-1, dscc-1, pfd-1, cdc-42, lys-5, ran-2, lin-2,
egl-9, adah-1, nyn-2, gcc-1, sop-3, lec-12, ceh-20, saeg-2, sut-2, bckd-1B, mekk-3, spp-16, lbp-1, bath-44, nstp-5, pitp-1, chc-1, acs-16, cky-1, ekl-4, nlp-40, rpl-24, mrp-2, mfb-1, gst-5,
rpl-38, let-418, mpdu-1, cdt-1, lem-4, vha-14, atf-4, aakg-4, ceclc-5, ttn-1
